# Lysosomal Storage Disorder

Organism: Homo sapiens
Source: PanelApp Australia gene panels (green: diagnostic grade; amber: borderline; red: low evidence)

This panel was developed and is maintained by VCGS. The lysosomal storage diseases are a group of progressive metabolic disorders that are caused by enzyme deficiencies within the lysosome. The abnormal storage process leads to a broad spectrum of somatic and/or neurological clinical manifestations depending on the specific substrate and site of accumulation. Examples include the mucopolysaccharidoses, mucolipidoses, oligosaccharidoses, Pompe disease, Gaucher disease, Fabry disease, the Niemann-Pick disorders, and neuronal ceroid lipofuscinoses. If the clinical presentation is not specific for a lysosomal storage disorder, please consider the broader Metabolic Disorders Superpanel.

Genes on the panel (80):
- AGA (aspartylglucosaminidase): green, (biallelic; Aspartylglucosaminuria, MIM# 208400; MONDO:0008830) PMID:1703489 PMID:1904874
- AP5B1 (adaptor related protein complex 5 subunit beta 1): green, (biallelic; Hereditary macular dystrophy MONDO:0020242, AP-5 complex-related) PMID:40081374
- AP5M1 (adaptor related protein complex 5 subunit mu 1): green, (biallelic; Hereditary macular dystrophy MONDO:0020242, AP-5 complex-related) PMID:40081374
- AP5Z1 (adaptor related protein complex 5 subunit zeta 1): green, (biallelic; Disorders of autophagy; hereditary spastic paraplegia MONDO:0019064) PMID:26085577 PMID:29884839
- ARSA (arylsulfatase A): green, (biallelic; Metachromatic leukodystrophy, MIM# 250100; MONDO:0009591)
- ARSB (arylsulfatase B): green, (biallelic; Mucopolysaccharidosis type VI (Maroteaux-Lamy), MIM# 253200; MONDO:0009661) PMID:11668612
- ARSK (arylsulfatase family member K): green, (biallelic; Mucopolysaccharidosis MONDO:0019249, ARSK-related) PMID:34916232 PMID:32856704
- ASAH1 (N-acylsphingosine amidohydrolase 1): green, (biallelic; Farber lipogranulomatosis, MIM# 228000)
- ATP13A2 (ATPase cation transporting 13A2): green, (biallelic; Spastic paraplegia 78, autosomal recessive 617225) PMID:28137957 PMID:31996848
- BORCS5 (BLOC-1 related complex subunit 5): green, (biallelic; Lysosomal storage disease, MONDO:0002561, BORCS5-related) PMID:40385417
- CLCN6 (Cl-/H+ antiporter 6): green, (monoallelic; Benign partial epilepsy; febrile seizures) PMID:25794116 PMID:21107136
- CLCN7 (Cl-/H+ antiporter 7): amber, (monoallelic; Hypopigmentation, organomegaly, and delayed myelination and development, MIM# 618541) PMID:31155284
- CLN3 (CLN3 lysosomal/endosomal transmembrane protein, battenin): green, (biallelic; Ceroid lipofuscinosis, neuronal, 3, MIM# 204200; MONDO:0008767) PMID:7553855
- CLN5 (CLN5 lysosomal BMP synthase): green, (biallelic; Ceroid lipofuscinosis, neuronal, 5, MIM# 256731; MONDO:0009745) PMID:20157158
- CLN6 (CLN6 transmembrane ER protein): green, (biallelic; Ceroid lipofuscinosis, neuronal, 6, MIM# 601780; Ceroid lipofuscinosis, neuronal, Kufs type, adult onset, MIM# 204300) PMID:11791207 PMID:11727201
- CLN8 (CLN8 transmembrane ER and ERGIC protein): green, (biallelic; Ceroid lipofuscinosis, neuronal, 8, MIM# 600143; Ceroid lipofuscinosis, neuronal, 8, Northern epilepsy variant, MIM# 610003) PMID:10508524 PMID:15024724
- CTNS (cystinosin, lysosomal cystine transporter): green, (biallelic; Cystinosis, late-onset juvenile or adolescent nephropathic	219900; Cystinosis, nephropathic	219800)
- CTSA (cathepsin A): green, (biallelic; Galactosialidosis, MIM# 256540) PMID:8514852 PMID:8968752
- CTSC (cathepsin C): green, (biallelic; ectodermal dysplasia syndrome MONDO:0019287; Other disorders of complex molecule degradation) PMID:31282082 PMID:29884839
- CTSD (cathepsin D): green, (biallelic; Ceroid lipofuscinosis, neuronal, 10, MIM# 610127; MONDO:0012414) PMID:16685649 PMID:16670177
- CTSF (cathepsin F): green, (biallelic; Ceroid lipofuscinosis, neuronal, 13, Kufs type, MIM# 615362) PMID:28749476 PMID:27668283
- CTSK (cathepsin K): green, (biallelic; Pycnodysostosis	265800) PMID:25725806
- DNAJC5 (DnaJ heat shock protein family (Hsp40) member C5): green, (monoallelic; Ceroid lipofuscinosis, neuronal, 4 (Kufs type), MONDO:0008083) PMID:21820099 PMID:22073189
- EPG5 (ectopic P-granules 5 autophagy tethering factor): green, (biallelic; Disorders of autophagy; Vici syndrome MONDO:0009452) PMID:33674710 PMID:34130600
- FUCA1 (alpha-L-fucosidase 1): green, (biallelic; Fucosidosis, MIM# 230000; MONDO:0009254) PMID:10094192
- GAA (alpha glucosidase): green, (biallelic; Glycogen storage disease II, MIM# 232300; MONDO:0009290) PMID:16917947
- GALC (galactosylceramidase): green, (biallelic; Krabbe disease, MIM# 245200; MONDO:0009499) PMID:20886637
- GALNS (galactosamine (N-acetyl)-6-sulfatase): green, (biallelic; Mucopolysaccharidosis IVA, MIM# 253000; MONDO:0009659) PMID:9298823
- GBA1 (glucosylceramidase beta 1): green, (biallelic; Gaucher disease, perinatal lethal, MIM# 608013; Gaucher disease, type I, MIM# 230800)
- GLA (galactosidase alpha): green, (x-linked; Fabry disease, MIM# 301500; MONDO:0010526) PMID:28613767 PMID:33673160
- GLB1 (galactosidase beta 1): green, (biallelic; GM1-gangliosidosis, type I, MIM# 230500; GM1-gangliosidosis, type II, MIM# 230600) PMID:1907800 PMID:1909089
- GM2A (ganglioside GM2 activator): green, (biallelic; GM2-gangliosidosis, AB variant, MIM#	272750)
- GNE (glucosamine (UDP-N-acetyl)-2-epimerase/N-acetylmannosamine kinase): green, (biallelic; Nonaka myopathy, MIM#	605820)
- GNPTAB (N-acetylglucosamine-1-phosphate transferase subunits alpha and beta): green, (biallelic; GNPTAB-mucolipidosis MONDO:0100122; Mucolipidosis II alpha/beta, MIM# 252500)
- GNPTG (N-acetylglucosamine-1-phosphate transferase subunit gamma): green, (biallelic; Mucolipidosis III gamma, MIM# 252605; MONDO:0009652) PMID:10712439 PMID:19370764
- GNS (glucosamine (N-acetyl)-6-sulfatase): green, (biallelic; Mucopolysaccharidosis type IIID, MIM# 252940; Sanfilippo syndrome type D, MONDO:0009658) PMID:12573255 PMID:12624138
- GRN (granulin precursor): green, (both monoallelic and biallelic; neuronal ceroid lipofuscinosis MONDO:0016295; GRN-related frontotemporal lobar degeneration with Tdp43 inclusions MONDO:0011842) PMID:37981505 PMID:38347588
- GUSB (glucuronidase beta): green, (biallelic; Mucopolysaccharidosis VII, MIM# 253220; MONDO:0009662)
- HEXA (hexosaminidase subunit alpha): green, (biallelic; GM2-gangliosidosis, several forms, MIM# 272800; Tay-Sachs disease, MIM# 272800)
- HEXB (hexosaminidase subunit beta): green, (biallelic; Sandhoff disease, infantile, juvenile, and adult forms, MIM# 268800; MONDO:0010006)
- HGSNAT (heparan-alpha-glucosaminide N-acetyltransferase): green, (biallelic; Mucopolysaccharidosis type IIIC (Sanfilippo C), MIM# 252930; MONDO:0009657) PMID:17033958 PMID:25859010
- HPS1 (HPS1 biogenesis of lysosomal organelles complex 3 subunit 1): green, (biallelic; Hermansky-Pudlak syndrome 1, MIM#	203300)
- HYAL1 (hyaluronidase 1): amber, (biallelic; Mucopolysaccharidosis type IX, MIM# 601492; MONDO:0011093) PMID:10339581 PMID:18344557
- IDS (iduronate 2-sulfatase): green, (x-linked; Mucopolysaccharidosis II, MIM# 309900; MONDO:0010674) PMID:9921913 PMID:9762601
- IDUA (alpha-L-iduronidase): green, (biallelic; Mucopolysaccharidosis Ih, MIM# 607014; Mucopolysaccharidosis Ih/s, MIM# 607015)
- KCTD7 (potassium channel tetramerization domain containing 7): green, (biallelic; Progressive myoclonus epilepsy MONDO:0020074; Neuronal ceroid lipofuscinosis) PMID:36368077 PMID:30295347
- LAMP2 (lysosome associated membrane protein 2): green, (x-linked; Danon disease, MIM# 300257; MONDO:0010281)
- LIPA (lipase A, lysosomal acid type): green, (biallelic; Cholesteryl ester storage disease, MIM# 278000; Wolman disease, MIM# 278000) PMID:11487567
- LYSET (lysosomal enzyme trafficking factor): green, (biallelic; Dysostosis multiplex, Ain-Naz type 619345) PMID:33252156 PMID:40171858
- MAN2B1 (mannosidase alpha class 2B member 1): green, (biallelic; Mannosidosis, alpha-, types I and II, MIM# 248500; MONDO:0009561)
- MANBA (mannosidase beta): green, (biallelic; Mannosidosis, beta, MIM# 248510; MONDO:0009562)
- MCOLN1 (mucolipin TRP cation channel 1): green, (biallelic; Mucolipidosis IV, MIM# 252650; MONDO:0009653)
- MFSD8 (major facilitator superfamily domain containing 8): green, (biallelic; Ceroid lipofuscinosis, neuronal, 7, MIM# 610951; MONDO:0012588) PMID:17564970 PMID:19201763
- NAGA (alpha-N-acetylgalactosaminidase): green, (biallelic; Kanzaki disease, MIM# 609242; Schindler disease, type I and type II 609241) PMID:11313741 PMID:31468281
- NAGLU (N-acetyl-alpha-glucosaminidase): green, (both monoallelic and biallelic; Mucopolysaccharidosis type IIIB (Sanfilippo B), MIM# 252920; MONDO:0009656) PMID:25818867 PMID:8650226
- NEU1 (neuraminidase 1): green, (biallelic; Sialidosis, type I and type II, MIM# 256550; MONDO:0009738) PMID:8985184 PMID:9054950
- NPC1 (NPC intracellular cholesterol transporter 1): green, (biallelic; Niemann-Pick disease, type C1 and type D, MIM# 257220; MONDO:0009757) PMID:9211849 PMID:11333381
- NPC2 (NPC intracellular cholesterol transporter 2): green, (biallelic; Niemann-pick disease, type C2, MIM# 607625; MONDO:0011873) PMID:11125141 PMID:17470133
- PPT1 (palmitoyl-protein thioesterase 1): green, (biallelic; Ceroid lipofuscinosis, neuronal, 1, MIM# 256730; MONDO:0009744) PMID:7637805 PMID:9425237
- PSAP (prosaposin): green, (biallelic; Combined SAP deficiency, MIM# 611721; Encephalopathy due to prosaposin deficiency, MONDO:0012719) PMID:10682309 PMID:1371116
- RAB7A (RAB7A, member RAS oncogene family): green, (monoallelic; Disorders of autophagy; Charcot-Marie-Tooth disease type 2 MONDO:0018993) PMID:35159308 PMID:36449254
- SCARB2 (scavenger receptor class B member 2): green, (biallelic; action myoclonus-renal failure syndrome MONDO:0009699; Other disorders of complex molecule degradation) PMID:26677510 PMID:29884839
- SGMS1 (sphingomyelin synthase 1): amber, (biallelic; complex neurodevelopmental disorder MONDO:0100038)
- SGSH (N-sulfoglucosamine sulfohydrolase): green, (biallelic; Mucopolysaccharidosis type IIIA (Sanfilippo A), MIM# 252900; MONDO:0009655) PMID:7493035 PMID:9158154
- SIDT2 (SID1 transmembrane family member 2): amber, (biallelic; Lysosomal storage disease, MONDO:0002561, SIDT2-related) PMID:40541391
- SLC17A5 (solute carrier family 17 member 5): green, (biallelic; Salla disease 604369; MONDO:0011449) PMID:10581036 PMID:10947946
- SMPD1 (sphingomyelin phosphodiesterase 1): green, (biallelic; Niemann-Pick disease, type A, MIM# 257200; MONDO:0009756) PMID:32292456 PMID:32280632
- SNX14 (sorting nexin 14): green, (biallelic; Disorders of autophagy; autosomal recessive spinocerebellar ataxia 20 MONDO:0014601) PMID:34130600 PMID:29884839
- SPG11 (SPG11 vesicle trafficking associated, spatacsin): green, (biallelic; Disorders of autophagy; hereditary spastic paraplegia 11 MONDO:0011445) PMID:37871017 PMID:37709208
- SPNS1 (SPNS lysolipid transporter 1, lysophospholipid): green, (biallelic; Lysosomal disorder, SPNS1-related, MONDO:0002561) PMID:40608416 PMID:38451736
- SUMF1 (sulfatase modifying factor 1): green, (biallelic; Multiple sulfatase deficiency (MIM#272200)) PMID:17360554 PMID:25885655
- TBK1 (TANK binding kinase 1): green, (monoallelic; frontotemporal dementia with motor neuron disease MONDO:0017161; Disorders of autophagy) PMID:38168426 PMID:38517332
- TECPR2 (tectonin beta-propeller repeat containing 2): green, (biallelic; Disorders of autophagy; hereditary spastic paraplegia 49 MONDO:0014016) PMID:33213269 PMID:34130600
- TPP1 (tripeptidyl peptidase 1): green, (biallelic; Ceroid lipofuscinosis, neuronal, 2, MIM# 204500; MONDO:0008769) PMID:9295267 PMID:18684116
- VIPAS39 (VPS33B interacting protein, apical-basolateral polarity regulator, spe-39 homolog): green, (biallelic; Arthrogryposis, renal dysfunction, and cholestasis 2, MIM#	613404) PMID:22753090 PMID:26808426
- VPS16 (VPS16 core subunit of CORVET and HOPS complexes): green, (biallelic; mucopolysaccharidosis-like disorder, VPS16-related MONDO#0100365) PMID:33938619 PMID:34013567
- VPS33A (VPS33A core subunit of CORVET and HOPS complexes): green, (biallelic; Mucopolysaccharidosis-plus syndrome (MIM#617303)) PMID:28013294 PMID:27547915
- VPS33B (VPS33B late endosome and lysosome associated): green, (biallelic; Arthrogryposis, renal dysfunction, and cholestasis 1, MIM#	208085) PMID:16896922
- WDR45 (WD repeat domain 45): green, (x-linked; Disorders of autophagy; X-linked complex neurodevelopmental disorder MONDO:0100148) PMID:38465922 PMID:29884839
- ZFYVE26 (zinc finger FYVE-type containing 26): green, (biallelic; Disorders of autophagy; hereditary spastic paraplegia 15 MONDO:0010044) PMID:36029068 PMID:34130600

Parent terms: is a Metabolic conditions
